# coamplified

Organism: Homo sapiens
Source: Harmonizome dataset GeneRIF Biological Term Annotations
Set type: biological term
Association: gene-biological term associations from literature-supported statements describing functions of genes
Measurement: association by literature curation

Genes (11):
- CTTN (cortactin)
- EIF3H (eukaryotic translation initiation factor 3 subunit H)
- ERBB2 (erb-b2 receptor tyrosine kinase 2)
- MYC (MYC proto-oncogene, bHLH transcription factor)
- MYCN (MYCN proto-oncogene, bHLH transcription factor)
- PGAP3 (post-GPI attachment to proteins phospholipase 3)
- PPFIA1 (PPFI scaffold protein A1)
- PRKCI (protein kinase C iota)
- PTK6 (protein tyrosine kinase 6)
- SEC62 (SEC62 preprotein translocation factor)
- SKIL (SKI like proto-oncogene)
